# ZNF662 (zinc finger protein 662)

Organism: Homo sapiens
Source: ChEA3, GTEx co-expression library
Content: the 300 genes whose expression follows the factor's most closely across GTEx samples

Co-expressed genes (300):
SUN1, RBM25, PRPF39, UNK, NUMA1, CCNL2, CREBZF, SRRM1, CEP95, RBM5, HGSNAT, SRSF11, ATG2B, PPT2, ZBED5, PAXBP1, CCNT2, GIGYF1, SFPQ, LRIG2, WDR33, PCGF3, ZNF577, INO80D, CPSF6,
KHDC4, MAML1, MED23, MON2, NKTR, PAN3, SREK1, CENPT, NYNRIN, ZNF133, SFSWAP, METTL3, PRP4K, DIDO1, VPS36, LDB1, POMP, IP6K2, MFSD8, ZNF300, DVL2, CHD6, YTHDC2, CDK13, TRMT44,
TIA1, POGZ, PRPF3, HPS4, PLA2G4B, MYSM1, KMT5B, LY6G5B, TULP3, U2SURP, MBTD1, CTPS2, NPHP3, FNBP4, VPS54, ZRANB2, WDR11, PHF2, DOP1A, PUM2, CIRBP, SRSF5, METTL17, ZNF502, DCAF16,
DDX39B, TTC17, GOLGB1, PEX1, E2F3, SETD5, TSNARE1, BCLAF1, RBM39, ARMCX4, KANSL1, LUC7L2, PNISR, ZNF655, NOP53, UBN2, CTTN, SENP6, TBC1D20, SENP7, DVL3, ACVR2A, PI4KB, LRIG3, PRR12,
ZNF251, TRIT1, ARGLU1, ANAPC2, TMEM147-AS1, AKAP9, LTO1, DMTF1, PIAS3, DPH7, EXOSC10, MTR, ZNF767P, SIRAL1, ANKHD1, CALCOCO1, AKIRIN2, MDM4, TARDBP, TSC1, ZNF418, BRD1, SNRNP70, GOLGA8A, CEP44,
ING5, ARID1B, DDX17, ZNF354B, PFDN2, ZNF514, TAF1C, GABPB2, CDAN1, REV1, CCM2, INTS11, PNN, LENG8, CINP, LUC7L3, ZNF841, BPTF, RPL10A, PSMA3-AS1, HNRNPDL, EFS, BID, CROCC, PFDN6,
TNRC6A, CREBBP, TAS2R5, UHRF2, ZNF783, VANGL2, ZC3H11A, OGT, TXNL4A, GSTM2, GATAD1, ELOC, RNPC3, MAP2K1, MRPL28, CSNK1E, MKS1, SMAD4, BTAF1, ZNF345, DDX42, ZDHHC1, AMT, SRCAP, SELENOT,
ASAP3, METTL21A, CXXC1, ZNF83, RPL7, KLF3-AS1, ANAPC4, TRAPPC1, SMO, RBM33, ZFP62, PNPLA7, YTHDC1, RALGAPA1, TAF1, SMAD5, WDR27, CDON, ZNF266, JMJD7, MRNIP, TRIM33, EP400, TIMM10, TANC1,
DPH3, NAB1, ZNF280D, MTERF2, MAP4K5, UBE2Q2P1, GRB2, PTPN23, KMT2A, CMC2, NIPAL2, QSER1, TSC2, ZNF12, SZT2, ZKSCAN8, CARF, SLC26A5, NAA38, EMC8, MED13L, DGCR8, NDUFA2, TRIM69, RPL18,
LINC00667, ZNF439, SRRM2, MTA1, COA6, SPICE1, BUD31, POLR3K, SF3B1, CNOT2, BLTP3B, RUSF1, WBP1, ZC3H6, NSMCE4A, ERCC3, TAF13, RALGAPB, SDHAP1, NOP10, NACC1, ZNF205, SETD4, KMT2E, CIZ1,
ZNF37BP, TNRC18, KIF21B, UBL5, UBE2M, ITFG2, LSM12, HNRNPH1, ZNF512B, ZNF140, CTDSPL, DENND4C, GTF2IRD2B, PIGG, UBTF, EPC1, NSL1, AMN1, PHIP, ME2, CCDC167, KHNYN, ATF7, CRAMP1, MIEN1,
GTF3C6, CIAO2B, FHIP2B, AFG3L1P, TUBGCP6, GTF2IRD2, ZNF7, PTPN21, BOC, ZNF207, PIGL, SMARCAD1, UCKL1, SLC25A27, PSMA5, EMC7, LPIN3, ZNF559, SRSF6, SUSD1, ACTR2, NVL, AHSA2P, EIF3L, DENND1A
